mode
Homo sapiens, Harmonizome dataset GeneRIF Biological Term Annotations

Set type: biological term
Association: gene-biological term associations from literature-supported statements describing functions of genes
Measurement: association by literature curation

Genes (339):
ABCB1, ABRA, ACP5, ACVR1B, ADAM10, ADCYAP1R1, ADH5, ADORA2A, ADRB1, ADRB2, AFP, AGXT, ALKBH5, ANO1, APC, APOBEC3G, APOE, APP, AR, ARHGAP22, ARL2, ARL2BP, ASGR1, ATXN3, AURKA,
AXIN1, BACE1, BCL10, BDKRB1, BGLAP, BMI1, BMPR2, BST2, C5, C5AR1, CA2, CACNA1A, CACNA1S, CALCA, CALR, CARD11, CASP4, CAST, CBX5, CCL2, CCL7, CCNH, CCR5, CD44, CDC42,
CDH2, CDK5, CDK5R1, CDK7, CDK8, CDKN1A, CGA, CHD7, CHEK1, CHEK2, CHRM1, CHRNA4, CHRNA7, CHRNB2, CHUK, CLGN, COL11A1, COL18A1, COL7A1, COMP, COMT, CPB2, CPS1, CRH, CTSL,
CUL3, CWC22, CXCL14, CXCR2, CYP27B1, CYP2R1, CYP4A11, DBF4, DCC, DDR2, DGKZ, DHX9, DLG1, DNM1L, DNMT1, DOCK2, DOCK9, DOT1L, DRAP1, DRD2, DRD4, DUSP10, ECI1, EDN1, EFNB2,
EGFR, EIF2S1, EIF4A3, EIF4E, EIF4EBP2, ELANE, ELAVL1, ELAVL4, ELK1, EPHA2, EPHB4, ESR1, F2R, F2RL1, FADD, FAS, FASN, FBXO32, FERMT2, FFAR4, FGF8, FGFR2, FKBP5, FLT3, FMR1,
FNTA, FOXO1, GABARAP, GABARAPL2, GART, GATA1, GDAP1, GIP, GIPR, GJA8, GJB2, GJB3, GLCE, GLTP, GM2A, GNAS, GOPC, GP6, GRB2, GTF2B, GUCY2F, GZMA, GZMB, H1-5, HBA2,
HBEGF, HCK, HCN1, HCN2, HCN4, HIF1A, HLA-A, HLA-G, HMGCR, HMGN1, HMGN2, HNRNPU, HPSE, HTT, ID2, IGF1, IL10, IL17D, IL24, IL2RA, IL5, INPPL1, INS, ITGA2, ITGA3,
ITGA6, ITGAX, ITGB1, ITGB2, KANK1, KATNA1, KDELR1, KLHL22, KLK3, L3MBTL1, LCP1, LDLR, LEP, LGALS1, LRAT, LRP1, LRP2, LYNX1, MAPK1, MAPK14, MAPK3, MAPT, MET, MGMT, MIR122,
MIR146A, MIR17HG, MMP13, MMP14, MMP2, MMP8, MMP9, MNAT1, MORF4L1, MPO, MPP1, MR1, MRPL41, MSTN, MTO1, MYC, MYH9, MYOCD, NBN, NECTIN1, NES, NLGN1, NOTCH2, NR1H2, NR1H3,
NR3C1, NR4A1, NSF, OGG1, OLR1, OSBPL8, PARN, PARP1, PCNA, PDGFA, PDGFRB, PDXP, PGGT1B, PIEZO1, PILRA, PIM1, PIN1, PINK1, PLK1, POLB, POLI, POU6F1, PPARA, PPARGC1A, PPIA,
PPIL1, PRKACA, PRKCA, PRKCD, PRKRA, PRNP, PRSS1, PRTFDC1, PTGR2, PTGS2, PTPN22, PTX3, RAC2, RACK1, RARA, RBM25, RBP7, RECQL5, RFX1, RNASEL, RNF111, RTN3, S100A4, SALL1, SATB1,
SCN4A, SERPINA1, SERPINB5, SF3B1, SIGLEC8, SIRT1, SLC1A2, SLC25A20, SLC25A4, SLC8A1, SMAD7, SNCA, SNW1, SOCS7, SOD2, SSB, ST6GAL1, STAR, STAT3, STAT5A, STIM2, TAC3, TBXA2R, TERT, TGFB1,
TGFBI, TGFBR1, THRA, THRB, TKT, TNF, TNFRSF11B, TOPBP1, TP53, TPH2, TPM2, TPO, TRA, TRB, TRIM63, TRPM8, TYRP1, UBC, UBE2G2, UPF1, UPF2, USO1, VAV1, VDAC1, VDR,
VEGFA, VLDLR, VPS4A, VTN, VWF, WARS2, WT1, XRCC6, YTHDC1, YWHAQ, YWHAZ, ZFYVE16, ZNF148, ZP1
